# GOBP_PROTEIN_IMPORT_INTO_PEROXISOME_MATRIX_SUBSTRATE_RELEASE

Organism: Mus musculus
Source: MSigDB 2026.2.Mm, GO biological process

protein import into peroxisome matrix, substrate release

Members (5):
Pex10, Pex12, Pex14, Pex2, Pex5

Exact source: GO:0044721
